Gene set: TG(22:4(7Z,10Z,13Z,16Z)/15:0/22:6(4Z,7Z,10Z,13Z,16Z,19Z))
Species: Homo sapiens
Database: Harmonizome dataset HMDB Metabolites of Enzymes
Link: http://www.hmdb.ca/metabolites/HMDB54656
Set type: metabolite
Association: protein-metabolite associations by manual literature curation
Measurement: association by literature curation

Genes (34):
- CES1 (carboxylesterase 1)
- DGAT2 (diacylglycerol O-acyltransferase 2)
- DGAT1 (diacylglycerol O-acyltransferase 1)
- LIPG (lipase G, endothelial type)
- P4HB (prolyl 4-hydroxylase subunit beta)
- PNLIPRP2 (pancreatic lipase related protein 2 (gene/pseudogene))
- MOGAT1 (monoacylglycerol O-acyltransferase 1)
- APOB (apolipoprotein B)
- LIPA (lipase A, lysosomal acid type)
- APOA5 (apolipoprotein A5)
- APOA4 (apolipoprotein A4)
- MOGAT2 (monoacylglycerol O-acyltransferase 2)
- LPL (lipoprotein lipase)
- MOGAT3 (monoacylglycerol O-acyltransferase 3)
- PNLIPRP1 (pancreatic lipase related protein 1)
- CPT1B (carnitine palmitoyltransferase 1B)
- PNPLA3 (patatin like domain 3, 1-acylglycerol-3-phosphate O-acyltransferase)
- PNLIP (pancreatic lipase)
- SLC27A1 (solute carrier family 27 member 1)
- LIPF (lipase F, gastric type)
- MGLL (monoglyceride lipase)
- PLB1 (phospholipase B1)
- CEL (carboxyl ester lipase)
- CPT2 (carnitine palmitoyltransferase 2)
- PNPLA4 (patatin like domain 4, phospholipase and triacylglycerol lipase)
- CPT1A (carnitine palmitoyltransferase 1A)
- LIPC (lipase C, hepatic type)
- MTTP (microsomal triglyceride transfer protein)
- CETP (cholesteryl ester transfer protein)
- APOC3 (apolipoprotein C3)
- LIPE (lipase E, hormone sensitive type)
- APOA1 (apolipoprotein A1)
- CD36 (CD36 molecule (CD36 blood group))
- APOE (apolipoprotein E)
